Myrmecia chrysogaster: curated Gene Ontology annotations
Source: UniProt-GOA
Evidence codes: ISS sequence or structural similarity

extracellular region (cellular component, GO:0005576)
- P0DQX9 (OMEGA-myrmeciitoxin(02)-Mc1a): located in, ISS
